abnormal protein phosphorylation during vegetative growth
Schizosaccharomyces pombe, PomBase single-locus phenotype annotations

A cellular process phenotype observed in the vegetative growth phase of the life cycle in which the phosphorylation of one or more specific proteins, or of specific protein sites, is abnormal.

Identifier: FYPO:0000775
Parent terms: is a abnormal protein modification during vegetative growth; is a abnormal protein phosphorylation
Child terms with annotated genes: increased protein phosphorylation during vegetative growth (112); decreased protein phosphorylation during vegetative growth (171); abolished protein phosphorylation during vegetative growth (85); delayed onset of protein phosphorylation during vegetative growth (8); abolished protein autophosphorylation during vegetative growth (7); abnormal protein phosphorylation during cellular response to bleomycin (6)

Genes whose perturbation gives this phenotype (3):
- cdc2 (cyclin-dependent protein kinase Cdk1/Cdc2): cdc2-1w (amino_acid_mutation, Not assayed or wild type, gel electrophoresis) PMID:26131711
- pab1 (serine/threonine protein phosphatase PP2A regulatory subunit B-55 Pab1): pab1-4 (unknown, Not assayed or wild type, transcript expression level) PMID:24634168
- pka1 (cAMP-dependent protein kinase catalytic subunit Pka1): pka1-sam7 (amino_acid_mutation, Not assayed or wild type, Western blot assay) PMID:21879336; pka1-T356A (amino_acid_mutation, Not assayed or wild type, Western blot assay) PMID:21879336; pka1-sam5 (amino_acid_mutation, Not assayed or wild type, Western blot assay) PMID:21879336; 1 more

Further genes annotated to more specific terms (267):
gtr1, rho2, spg1, rad21, mis4, pap1, dis2, fkh1, cpc2, mak2, amk2, mas5, cdc12, duo1, fkh2, lsc1, ptc3, win1, cdc22, sog2, its3, tel2, srs2, fil1, ago1,
clr6, lrs1, isp7, gpd1, mid1, hst4, hcn1, gar2, tti1, imp2, cdc13, act1, rhb1, ppb1, ask1, rad17, mcm4, fin1, spp1, php2, cmk2, cdc7, dam1, dnt1, rgf2,
ryh1, csn2, mus81, pin1, bub1, rps602, rfc3, hus1, ssp1, moe1, tor2, cyr1, ckk2, ksg1, fcp1, dcd1, wat1, ric1, bhd1, psm3, fnp1, rnc1, ssp2, sds22, taz1,
maf1, rps601, hsp9, dna2, wis1, rum1, cts1, srk1, pdp1, par1, prs1, rst2, cki3, rad26, lsg1, csc1, mcs6, rga2, epe1, cka1, sid2, cbs2, pmh1, gsk3, pck2,
asf1, pol1, csk1, hhp2, mip1, psf3, pef1, cgs1, swi1, ypt71, rpb1, cdr2, cdc45, tsc2, nbs1, tel1, rgp1, exo1, pnk1, mor2, atf1, pat1, mak3, rgf1, bir1,
coq3, rad2, rga4, ppk18, crb2, ccq1, rgf3, tor1, dsk1, plb1, mph1, coq7, gcn2, mcs4, cdt2, tif211, tpx1, cdc18, cdc20, git5, swi3, gtr2, cnp3, iss10, spk1,
pmp1, pph3, dma1, kin1, shk1, syt22, rho1, ark1, byr1, cds1, ckb1, top3, pmk1, bun62, psm1, cdc10, byr2, sfc4, pmt3, trs1, psk1, pyp1, zfs1, cmk1, ent3,
rad9, rad24, gpa2, rad60, cdc11, ste20, clp1, pom1, orc1, arf6, cyc1, ctp1, pib2, hsk1, mkh1, cdr1, rtt109, caa1, gcn1, stt4, pyp2, klp2, bun107, cdk9, srb10,
mrc1, tdh1, ssb1, mob1, cdc17, rad25, orc2, iml1, rad3, rpc34, byr4, cdc16, rad4, ppk32, mre11, cdt1, set9, nrs1, git3, sty1, cdc15, nap1, nak1, wis4, ssb3,
ptc1, rad1, sck2, cdc6, pmo25, sin1, apm1, rga7, tad3, rap1, tti2, lem2, cdc25, bch1, ddb1, cfr1, vam6, plo1, pek1, tpz1, ypt3, csn1, gad8, sld3, mpr1,
lkh1, ptc4, mei2, nsk1, cig2, lsk1, trx1, mde4, chk1, sid4, ssu72, rct1, spt5, nrm1, myh1, atg13, rrn7
